Organism: Drosophila melanogaster
Source: FlyEnrichr library GO Biological Process GeneRIF
Set type: genes linked to the term through PubMed papers that mention both

Genes (13):
- OSCP1 (Organic solute carrier partner 1)
- Egfr (Epidermal growth factor receptor)
- CtBP (C-terminal Binding Protein)
- CycE (Cyclin E)
- gro (groucho)
- eya (eyes absent)
- H (Hairless)
- Abl (Abl tyrosine kinase)
- Cyt-b5 (Cytochrome b5)
- G9a (G9a)
- N (Notch)
- gl (glass)
- osa (osa)

Set: pigment cell differentiation (GO:0050931)
